GO term: proteasome activator complex
Species: Dictyostelium discoideum
Database: Gene Ontology annotations
Description: A multisubunit complex that activates the hydrolysis of small nonubiquitinated peptides by binding to the proteasome core complex.
Identifier: GO:0008537
Parent terms: is a protein-containing complex; part of proteasome accessory complex
Aspect: cellular component
Evidence codes: IEA electronic annotation

Genes annotated directly (1):
- psmE3 (proteasome activator 28 subunit): part of, IEA
